# cellular response to lipoteichoic acid

Organism: Homo sapiens
Source: Harmonizome dataset GO Biological Process Annotations 2025
Set type: biological process
Association: gene-biological process associations from curated gene annotations
Measurement: association by literature curation

Any process that results in a change in state or activity of a cell (in terms of movement, secretion, enzyme production, gene expression, etc.) as a result of a lipoteichoic acid stimulus; lipoteichoic acid is a major component of the cell wall of gram-positive bacteria and typically consists of a chain of glycerol-phosphate repeating units linked to a glycolipid anchor. (Gene Ontology, GO_0071223)

Genes (7):
TLR2 LBP NDUFA2 RELA TIRAP MAPK14 DEFB131A

Link: http://amigo.geneontology.org/amigo/term/GO:0071223
